MEGF8 (Homo sapiens): relations recorded in curated interaction databases

MEGF8 interacts with ALPG (BioGRID) [PMID 33961781]; ALPP (BioGRID) [PMID 33961781]; ANKRD46 (BioGRID) [PMID 33961781]; ATN1 (IntAct/BioGRID) [PMID 16713569]; ATXN7 (IntAct/BioGRID) [PMID 21078624]; BTNL2 (BioGRID) [PMID 33961781]; CACNA1A (IntAct/BioGRID) [PMID 21078624]; CBLN4 (BioGRID) [PMID 33961781]; CFC1 (BioGRID) [PMID 33961781]; CRIPTO (BioGRID) [PMID 33961781]; CUL3 (BioGRID) [PMID 35563538]; DEFB109B (BioGRID) [PMID 33961781]; DNASE1L1 (BioGRID) [PMID 33961781]; DPP4 (BioGRID) [PMID 34709727]; EDN3 (BioGRID) [PMID 33961781]; ELSPBP1 (BioGRID) [PMID 33961781]; F2 (BIND); FBXO2 (BioGRID) [PMID 33961781]; FBXO6 (BioGRID) [PMID 22268729]; FIBIN (BioGRID) [PMID 33961781]; GFI1B (IntAct/BioGRID) [PMID 16713569]; GGH (BioGRID) [PMID 33961781]; HLA-G (BioGRID) [PMID 33961781]; HNRNPH1 (BioGRID) [PMID 26760575]; HOXA1 (IntAct/BioGRID) [PMID 21653829].
MEGF8 interacts with IGFBP4 (BioGRID) [PMID 33961781]; IL5RA (BioGRID) [PMID 33961781]; LYPD1 (BioGRID) [PMID 33961781]; MGRN1 (IntAct/BioGRID) [PMID 28514442, 33961781]; MSTN (BioGRID) [PMID 33961781]; NR3C1 (BioGRID) [PMID 31182584]; NXF1 (BioGRID) [PMID 22658674]; PRELP (BioGRID) [PMID 33961781]; PRKN (BioGRID) [PMID 35256949]; PSG1 (IntAct/BioGRID) [PMID 28514442, 33961781]; PSG3 (BioGRID) [PMID 26186194, 33961781]; PSG8 (IntAct/BioGRID) [PMID 28514442, 33961781]; PTPRK (BioGRID) [PMID 26186194]; RAB7A (BioGRID) [PMID 34432599]; RNF157 (BioGRID) [PMID 28655764]; SDF2L1 (BioGRID) [PMID 33961781]; SFTPC (BioGRID) [PMID 33961781]; SIRPD (BioGRID) [PMID 33961781]; SLURP1 (BioGRID) [PMID 33961781]; SPCS3 (BioGRID) [PMID 33961781]; TAFAZZIN (BioGRID) [PMID 26186194, 33961781]; TGOLN2 (BioGRID) [PMID 35696571]; TMPRSS11B (BioGRID) [PMID 34709727]; TMPRSS2 (BioGRID) [PMID 34709727]; TMPRSS4 (BioGRID) [PMID 34709727].
MEGF8 interacts with TOP3B (BioGRID) [PMID 35748872]; TRGV3 (BioGRID) [PMID 33961781]; VIRMA (BioGRID) [PMID 29507755]; YWHAH (IntAct/BioGRID) [PMID 36931259].